steatocystoma multiplex
Homo sapiens, DISEASES (Jensen lab), knowledge channel; confidence from 1 to 5

A sebaceous gland disease characterized by the presence of multiple benign sebaceous cysts that has material basis in heterozygous mutation in the KRT17 gene on chromosome 17q21.2.

Identifier: DOID:0111556
Synonyms: multiple sebaceous cyst; multiple sebaceous cysts
Parent terms: is a pachyonychia congenita; is a sebaceous gland disease

Genes annotated directly (1):
- KRT17 (keratin 17): confidence 5, MedlinePlus
